Organism: Mus musculus (genes given as human orthologs)
Source: Harmonizome dataset Allen Brain Atlas Adult Mouse Brain Tissue Gene Expression Profiles
Set type: tissue
Association: gene-tissue associations by differential expression of gene across tissues
Measurement: gene expression by in situ hybridization

High expression (352):
SLC44A2, PRC1, LY6D, GTSF1, TDP1, DPY19L2, TRIM65, PTGER3, RLN1, TUBD1, SLC7A13, ACBD7, MARCHF11, SUPV3L1, NPHS1, TAF1A, PPIE, RFX6, LYG2, ACTL9, ARL5B, MAP3K14, AKNAD1, DHX35, PYGL,
SACK1G, TMEM258, TNC, PHIP, EPHA2, GDPD4, STAG3, LAPTM5, IGSF23, AMTN, SLC29A1, SP1, ARSJ, KNTC1, PCDHA5, VGLL2, TEX26, PRKG2, NELL1, NFAM1, F2RL2, FABP4, SPACA7, FBXO24, POPDC2,
SARS2, NXT2, BTBD16, MTR, SULT6B1, TCF7L2, NECAP2, TNF, RXRG, NGRN, TTC27, C16orf96, ASB10, GFER, RANBP6, BOD1L1, C2CD4A, IL10, FZD5, RGS16, POU5F1, NCAPD3, NSMCE2, WFIKKN1, TMPRSS3,
TBC1D22A, AKR1C4, SPICE1, NUDT13, RC3H1, PTPN11, POU4F3, HSF2BP, BCOR, GNGT2, DCAKD, CEND1, NEUROG3, CENPI, ERBIN, S100A4, ADRA2B, CLCF1, KRT15, MORN5, SREK1, EPHA1, CHRNE, MTRF1L, GLI3,
IL1RAP, ZDHHC22, SCN2B, OR1I1, CCDC121, REEP2, GPR151, DDX31, GABRA4, MRGBP, CDKL1, AGXT2, PKIB, INSC, ZAP70, UCHL1, TTN, NFKB1, GCKR, TMEM150A, IRAK1BP1, EPHA8, CHDH, SPON1, SPINDOC,
ZCCHC7, ZPBP, SPO11, ATXN7L2, PIKFYVE, C19orf18, MRPL51, RAMP3, CTNND1, KLHL11, ARL5C, SPOCK3, CES3, ADGRF5, RDH16, BZW1, CCBE1, ABCG8, CD93, COL16A1, C1QL2, HAS2, TTC36, ZMYND19, BOK,
FFAR3, TSGA13, CHRNB2, AHR, YBEY, NTNG1, PDS5A, FCER1A, CRYGD, RBMS3, PSD4, RNF220, GRID2IP, NUP37, TTC19, FOXH1, GFRA4, DIXDC1, U2SURP, ADARB1, CNOT10, MMP10, DDX59, EML1, ABHD13,
ZNF205, GPAT3, NSMCE4A, ZSCAN21, IRAG1, SYT7, SLITRK3, CLVS2, DDX4, LHFPL2, SAMD5, HES3, DUOX1, ZNF726, MCM4, SAFB2, ZNF566, LMNTD2, LSM11, ADGB, BACE2, SNX29, PRSS57, PLCB4, DPT,
PPARA, CHRNA4, C19orf38, GPR4, KRTDAP, MICAL2, FAM161B, CRY1, CHML, PRAP1, ADGRD1, C8orf76, ADAMDEC1, CCDC136, ATXN1, FABP1, FNIP2, SLC25A34, SLC11A1, OR51D1, GPR75, GCDH, SERPINI2, SMARCD2, GPR12,
AP1S2, CAVIN4, SCUBE2, TNFRSF18, CD2, TPX2, MIEF2, SPATS1, CAPN13, MEIOB, TMED1, AGFG1, CACHD1, ADAMTS13, AFAP1, SPRY4, SPAG4, DSG4, POU5F2, PRSS27, SLCO4C1, DRD3, RTP1, MSH5, B3GAT3,
PSTPIP1, NT5DC3, CLIC6, NR3C1, PIGB, GCFC2, MAN2C1, UCN, STOML3, CXCL6, CACNB2, DUSP19, ZNF423, METTL5, SLITRK6, SYT9, PAXX, DDX41, HLF, NPR2, IFITM5, LHFPL4, ZMAT4, OTOP3, SLX4IP,
STAG2, TSPAN14, SLC6A7, CHFR, TSPAN32, MOS, PXMP4, ANGPTL2, PKD1L1, CACNA1G, KIF3A, CDC25C, ENAM, CYP2C9, CENPC, ZNF606, DGKA, OR4C45, DENND6A, TLCD4, CARS1, PCGF5, TANC1, MED12L, RHOBTB3,
PLEKHG1, NEUROG1, LLGL1, MRPS28, TP63, FBXO11, ARAP3, TINF2, OR10A2, TIPARP, UNKL, FXYD3, CIITA, DNAJC6, ACER3, KDM3B, LRRTM1, NFE2L3, MYO1H, LRTM2, RIMOC1, DNASE1L2, OR52B4, NEIL1, GSS,
GABRB2, NDUFS3, CACNA1C, ZNF35, SPRYD7, SPATA3, TSKS, YWHAE, SLC51B, SMARCD3, WRAP73, SCN7A, DYNLT5, BCL7A, C1QTNF12, SEPTIN10, MIB2, PTPN3, PKDREJ, GMEB2, PEX7, PCDHGC3, MYO3B, TECTA, TAFA4,
MB21D2, LENG1

Low expression (229):
TADA2A, DMP1, DNASE2, FGF6, SH2D1A, SLC35F6, PDIA3, HTR5A, PADI1, CLDN6, ZDHHC13, SNX5, B3GNT4, TAP2, NRAS, ANXA4, ADH1C, ZSWIM3, AGRP, ZDHHC19, CRIPTO, ACCS, DAPL1, TMEM69, TAS2R46,
MMP11, SLC35D1, SYNC, NBEAL2, VANGL2, MYBPC2, TENT5D, NUAK1, GMDS, PILRB, ZNF446, OCA2, COL7A1, RAB2B, EXOSC6, PPM1D, EPS8L3, AP3S2, DENND3, PLA2G2C, CREB3L3, GRXCR2, ATF3, NNMT, CFAP58,
TRMT9B, PIK3C2A, C1GALT1, FAM76B, TAS2R13, INHBC, NIBAN1, CCRL2, HTR3A, ZCCHC4, DDAH2, CD200R1, OIP5, OAS1, ANTXRL, TAF6L, S1PR4, CFAP65, ZNF474, EGFL6, MTARC1, SLC45A2, GABRA6, RASL12, TEX22,
REX1BD, CTDSPL, C1orf74, INSRR, ADRA2C, FASLG, RPN1, NIPBL, CCDC42, GP6, FGD6, SLC25A31, EPHX1, CENPH, C1orf56, ALDH1L2, COX4I2, DHH, GPR87, TERB1, CLHC1, IL2RB, ZNF623, UBL4A, TBL1X,
PAFAH2, PNRC2, B3GNT7, AGPS, KLHDC8B, TAS2R7, FANCG, SUSD3, CUL7, HSPA14, C12orf60, EPX, ZG16, GNMT, USB1, ITGAD, SDF2L1, CBLC, CCT8L2, SLC5A11, GNA14, BCL2L10, SLC43A1, ISY1-RAB43, SLC51A,
TNFRSF11B, OR5I1, CLYBL, MDC1, PRKAB1, LAIR1, DPH6, YAP1, RPP21, USP16, LGSN, AOX1, OR5A1, GCNT1, AKR1C3, CCT6B, VSIG1, PID1, KRT84, COL6A1, CLU, PGD, PIGK, GPRIN2, PHPT1,
ALKBH1, STK4, ERMAP, GLMP, TLR6, F9, CREB1, NR2F2, MTERF2, FBLN5, PUS3, ABHD5, ACTN4, BRPF3, LYSET, TRIB1, KCNQ4, TAAR6, SFRP1, ING5, MRPL32, VKORC1, GNPDA2, ABCB4, CFAP418,
MAP4K1, RAB3D, PRSS22, PPP2CA, KANK2, HSPB2, RBP4, NKPD1, ACADL, VIP, NTN1, RBAK, DEPP1, FETUB, CYP2U1, GPAM, HSPB6, TMEM185B, GANAB, GSTA3, BCR, FOXD3, G6PC1, KDF1, A4GALT,
ART3, ARAP1, BCHE, MBNL3, SLC44A4, GJD4, KCNA10, TMPRSS5, C1orf115, CFAP68, BOC, FOXK2, ANKRD35, DDIT4L, GFUS, KERA, TSPAN13, CXCL10, PDSS2, STOM, DYNLT2B, STX19, NIPA2, TMEM117, NSMCE1,
APOC2, PTPN20, C12orf42, GNPTAB

Gene list: anterior pretectal nucleus, dorsal core part
